Set: PMC6062514-41523 2018 70 MOESM1 ESM.xlsx-Suppl Table S2 Pathways-TBP TBP
Species: Homo sapiens
Database: Enrichr library Rummagene transcription factors
Study: PMC6062514
Set type: gene sets mined from supplementary tables of open-access papers
Resource: https://rummagene.com/

Genes (13):
- ATM (ATM serine/threonine kinase)
- ATR (ATR checkpoint kinase)
- E2F7 (E2F transcription factor 7)
- ENO1 (enolase 1)
- HIC1 (HIC ZBTB transcriptional repressor 1)
- MAP4K4 (mitogen-activated protein kinase kinase kinase kinase 4)
- PGM1 (phosphoglucomutase 1)
- PIK3CD (phosphatidylinositol-4,5-bisphosphate 3-kinase catalytic subunit delta)
- PKMYT1 (protein kinase, membrane associated tyrosine/threonine 1)
- RAF1 (Raf-1 proto-oncogene, serine/threonine kinase)
- RHEB (Ras homolog, mTORC1 binding)
- SOCS3 (suppressor of cytokine signaling 3)
- ZBTB17 (zinc finger and BTB domain containing 17)
